ADAMTS2 (Homo sapiens): relations recorded in MSigDB transcription factor motif sets

ADAMTS2 has its expression controlled by CEBPA; E2F1; E2F4; HSF1; HSF2; NHLH1; RB1; REPIN1; SP1; TFDP1; TFDP2; ZBTB18.